# malaria

Organism: Saccharomyces cerevisiae S288C
Source: Alliance of Genome Resources disease annotations
Evidence codes: IEA electronic annotation

A parasitic protozoa infectious disease characterized as a vector-borne infectious disease caused by the presence of protozoan parasites of the genus Plasmodium in the red blood cells, transmitted from an infected to an uninfected individual by the bite of anopheline mosquitoes, and characterized by periodic attacks of chills and fever that coincide with mass destruction of blood cells and the release of toxic substances by the parasite at the end of each reproductive cycle.

Associated genes (7):
- STE6 (ATP-binding cassette a-factor transporter STE6): implicated via orthology, IEA based on ABCB1 (Hsa)
- ZWF1 (glucose-6-phosphate dehydrogenase): implicated via orthology, IEA based on G6PD (Hsa)
- HMX1 (Hmx1p): implicated via orthology, IEA based on Hmox1 (Mmu)
- PYK2 (pyruvate kinase PYK2): implicated via orthology, IEA based on PKLR (Hsa); IEA based on Pklr (Mmu)
- BOR1 (Bor1p): implicated via orthology, IEA based on SLC4A1 (Hsa)
- CYS4 (cystathionine beta-synthase CYS4): implicated via orthology, IEA based on CBS (Hsa)
- AQY1 (Aqy1p): implicated via orthology, IEA based on Aqp4 (Mmu)

Identifier: DOID:12365
Synonyms: ICAM1-RELATED CONDITION; induced malaria; MALS; marsh fever; NCR3-RELATED CONDITION; NOS2-RELATED CONDITION
Parent terms: is a parasitic infectious disease; is a parasitic protozoa infectious disease
Child terms with annotated genes: Plasmodium falciparum malaria (1)
